microRNA set: Tollip
Species: Mus musculus
Database: miEAA, miRTarBase mature

microRNAs (2):
- mmu-miR-124-3p
- mmu-miR-5134-5p
